Disease: infantile hypophosphatasia
Species: Saccharomyces cerevisiae S288C
Database: Alliance of Genome Resources disease annotations
Description: A hypophosphatasia that has material basis in homozygous or compound heterozygosity mutation in the gene encoding tissue-nonspecific alkaline phosphatase (ALPL) on chromosome 1p36.
Identifier: DOID:0110914
Synonyms: HOPS; HPPI; phosphoethanolaminuria
Parent terms: is a hypophosphatasia
Evidence codes: IEA electronic annotation; ISS sequence or structural similarity

Associated genes (1):
- PHO8 (alkaline phosphatase PHO8): implicated, ISS based on ALPL (Hsa) PMID:25860149 | implicated via orthology, IEA based on ALPL (Hsa), Alpl (Mmu)
